mu-type opioid receptor binding
Homo sapiens, miEAA, miRPathDB GO Molecular function mature

microRNAs (1):
- hsa-miR-1-3p
